increased protein secretion during vegetative growth
Schizosaccharomyces pombe, PomBase single-locus phenotype annotations

A cellular process phenotype observed in the vegetative growth phase of the life cycle in which the occurrence of protein secretion is increased.

Identifier: FYPO:0000539
Parent terms: is a abnormal protein secretion during vegetative growth

Genes whose perturbation gives this phenotype (16):
- cnx1 (calnexin Cnx1): cnx1-mini (partial_amino_acid_deletion, Not assayed or wild type, Substance quantification) PMID:17230581; cnx1-ss14 (partial_amino_acid_deletion, Not assayed or wild type, Substance quantification) PMID:17230581; cnx1-smini (partial_amino_acid_deletion, Not assayed or wild type, Substance quantification) PMID:17230581; 1 more
- vps17 (retromer complex subunit Vps17): vps17delta (deletion, Western blot assay) PMID:15189449
- bch1 (ChAPs family protein): bch1delta (deletion, Other) PMID:27974503
- bgs1 (primary septum and spore wall linear 1,3-beta-glucan synthase catalytic subunit Bgs1): cps1-191 (unknown, Not assayed or wild type, Epitope-tagged protein immunolocalization experiment data) PMID:39156640
- pik3 (phosphatidylinositol 3-kinase Pik3): pik3delta (deletion, Other) PMID:14575697; pik3delta (deletion, Other) PMID:27974503; pik3delta (deletion, Substance quantification) PMID:21757403; 1 more
- pdi2 (ER protein disulfide isomerase Pdi2): pdi2+ (wild_type, Overexpression, Substance quantification) PMID:20013338
- cfr1 (CHS5-like protein Cfr1): cfr1delta (deletion, Other) PMID:27974503
- apl6 (AP-3 adaptor complex subunit Apl6): apl6delta (deletion, Enzyme assay data) PMID:21850271
- pep12 (SNARE Pep12): pep12delta (deletion, Substance quantification) PMID:21757403
- vps5 (retromer complex subunit Vps5): vps5delta (deletion, Western blot assay) PMID:15189449
- fsv1 (SNARE Stx8): fsv1delta (deletion, Other) PMID:14575697
- aps3 (AP-3 adaptor complex subunit Aps3): aps3delta (deletion, Enzyme assay data) PMID:21850271
- cdc42 (Rho family GTPase Cdc42): cdc42-L160S (amino_acid_mutation, Not assayed or wild type, Epitope-tagged protein immunolocalization experiment data) PMID:39156640; cdc42-L160S (amino_acid_mutation, Not assayed or wild type, microscopy) PMID:21899677
- sst4 (ESCRT 0 complex subunit sst4): sst4delta (deletion, Other) PMID:27974503
- vps10 (vacuolar protein sorting receptor vps10): vps10delta (deletion, microscopy) PMID:19669754
- pdi3 (disulfide isomerase Pdi3): pdi3+ (wild_type, Overexpression, Substance quantification) PMID:20013338
